Relations of Homo sapiens GFUS in MSigDB transcription factor motif sets, through Pathway Commons

GFUS has its expression controlled by ELK1; STAT1; TCF3.